Organism: Saccharomyces cerevisiae S288C
Source: Gene Ontology annotations
Aspect: biological process
Evidence codes: IBA biological aspect of ancestor; IGI genetic interaction; IMP mutant phenotype

Genes annotated directly (9):
- CLU1 (translation initiation factor 3 subunit CLU1): involved in, IBA
- DNM1 (dynamin-related GTPase DNM1): acts upstream of or within, IGI with FZO1, NUM1 (part of mitochondrion inheritance) PMID:23341591 | involved in, IBA
- FZO1 (mitofusin): acts upstream of or within, IGI with NUM1, DNM1 (part of mitochondrion inheritance) PMID:23341591
- MDM36 (Mdm36p): acts upstream of or within, IMP PMID:20505073
- MFB1 (Mfb1p): acts upstream of or within, IGI with NUM1 (part of mitochondrion inheritance) PMID:26839174; IMP (part of mitochondrion inheritance) PMID:26839174; IMP (part of mitochondrion inheritance) PMID:35281729
- MMR1 (Mmr1p): acts upstream of or within, IGI with YPT11, MYO2 (part of mitochondrion inheritance) PMID:15201867; IMP (part of mitochondrion inheritance) PMID:15201867; IMP (part of mitochondrion inheritance) PMID:22119524; IMP (part of mitochondrion inheritance) PMID:35281729
- MYO2 (myosin 2): acts upstream of or within, IGI with MMR1 (part of mitochondrion inheritance) PMID:15201867; IMP (part of mitochondrion inheritance) PMID:15201867 | involved in, IGI with YPT11 (part of mitochondrion inheritance) PMID:12391144; IMP (part of mitochondrion inheritance) PMID:12391144
- NUM1 (Num1p): acts upstream of or within, IMP PMID:20505073; IGI with FZO1, DNM1 (part of mitochondrion inheritance) PMID:23341591; IMP (part of mitochondrion inheritance) PMID:23341591; IGI with MFB1 (part of mitochondrion inheritance) PMID:26839174; 1 more
- YPT11 (Rab family GTPase YPT11): acts upstream of or within, IGI with MYO2 (part of mitochondrion inheritance) PMID:12391144; IMP (part of mitochondrion inheritance) PMID:12391144; IGI with MMR1 (part of mitochondrion inheritance) PMID:15201867

GO term: intracellular distribution of mitochondria
Any process that establishes the spatial arrangement of mitochondria within the cell.
Identifier: GO:0048312
Synonyms: mitochondria positioning within cell; mitochondrion positioning within cell
Parent terms: is a mitochondrion distribution
